Organism: Mus musculus
Source: miEAA, GO Annotations indirect mature

microRNAs (4):
- mmu-miR-425-5p
- mmu-let-7b-5p
- mmu-miR-155-5p
- mmu-miR-150-5p

microRNA set: WD40-repeat domain binding (GO:0071987)
